atrial septal defect, ostium primum type
Homo sapiens, GenCC gene-disease validity submissions

Identifier: MONDO:0020437

Genes (1):
- TLL1 (tolloid like 1): supportive (autosomal dominant, Orphanet) PMID:18830233
